ZSCAN31 (zinc finger and SCAN domain containing 31)
Homo sapiens, ChEA3 tissue library, prostate

Content: genes co-expressed with the factor in samples of this tissue

Co-expressed genes (300):
RP5-874C20.6, FAM47E-STBD1, TSPY4, TSPY8, DLX3, AIRE, SLC6A10P, KRT28, HLA-DRB9, BASP1, RP11-570J4.1, AC103563.3, AC136616.1, CA10, RFPL4A, CDH18, RP11-570J4.2, HS6ST3, RP11-104C4.6, AC103563.2, RP11-1360M22.2, RP5-874C20.7, RP11-810K23.6, CTSE, AC008268.2,
BTNL2, ADAM6, CYP4F32P, ANKRD36P1, TLE4, DHRS2, IGHVII-44-2, TPPP, PCDHB15, ADGRL2, DSCR4, IGHV7-40, IGHV3-35, RP11-218E15.1, TSPY9, AP001425.14, CTD-2139B15.1, MEX3A, MAGEA11, TSPY10, RP11-294C11.3, PCDHB5, FSTL5, PCDHB14, ACER2,
SPANXB1, IGHVIV-44-1, PCDHB7, USP9YP33, AC171558.1, OR4N4, RP11-846F4.14, USP9YP31, PIK3R1, ERVV-2, NOTCH2P1, FAM197Y6, TLE1, ZNF725P, FAM30C, REG4, IGHV3-47, ARMH4, GRIA4, SPEM1, PAX7, MRPL48P1, PABPC5, LINGO2, HGFAC,
DHX40P1, ID4, IGHVIII-38-1, RNASEH1P2, VSTM2A, RNASEH1P1, RP11-197B12.1, IGHVII-46-1, SNX18P14, CDH12, FAM197Y4, MKRN4P, DSCR8, USP9YP36, GALNT13, ZNF734P, PCDH19, FREM3, HOMER2P1, SEMA5A, STIM2, RP11-294C11.9, IGSF9, CBLN2, ADAM5,
IGHD3OR15-3A, IGHD3OR15-3B, RP11-1109M24.12, FXYD4, RNASEH2CP1, IGHVII-1-1, AC103563.4, TSPY1, PNMA5, IGHVII-30-1, CGB5, ACTR6, ID2, AB019438.66, RP11-548K12.4, PSCA, SRY, RP11-294C11.11, PCDH15, CASP6, KLK1, GMCL1, CDY18P, LIX1, VN1R71P,
ZNF738, PCDHB13, CRIP1, LRRC31, CYP1A2, ERVV-1, CTD-2533K21.3, SOWAHD, TSPY7P, ROBO2, IL17RD, GATA2, IGHD2OR15-2A, IGHD2OR15-2B, IGHV3-41, FGF19, AC018696.1, GOLGA6L16P, KCNA10, XXBAC-BPGBPG24O18.1, PCDHB2, CH17-60O17.6, KRT80, SPEM2, TMPRSS11E,
SPANXA1, SPANXA2, FOXA1, EN1, LEF1, IGHV3-42, CTC-360J11.4, STBD1, AGR3, GOLGA6L11P, ASCL1, GNAS, OSBPL1A, ROBO1, RETREG1, CA8, KLHL7, OCLN, SEC24D, AHRR, IGHV3-33-2, SBSPON, ATP11C, IGHVII-31-1, STMN4,
SMARCC1, MCTP1, SPATA31C2, CDY19P, RTN4RL1, TFF1, MFSD6, CTD-2514C3.1, LRRN1, KDM5B, OR4N3P, PRYP1, GTF2IP8, TMEM131L, ZNF433, PCDH7, ERBB4, POF1B, CALML5, FZD3, DAZ4, RP11-344E13.1, CTC-575D19.1, ANO10, BMP6,
CTTNBP2, GAL3ST2, GRIP1, ATOH8, PIK3R3, ZNF610, SLC25A15P4, ENTPD8, NF1P6, FRG2JP, ZNF654, GTF2IP6, IGSF21, SLC9A1, RP11-67H24.1, KCNK13, RP11-420K14.3, CCDC144NL, NCOR1P3, LY6L, ZNF880, GPATCH2, GGPS1, CH17-140K24.5, GPR101,
OR4Q1P, LARP1B, SCARB2, KCNK12, TSPY15P, ZNF491, SLC39A2, CTD-2533K21.2, TSPY2, C1QTNF6, ABHD18, SDC2, ID1, OR4N2, RPL7AP69, RP11-780M14.1, IGHVIII-20-2, PCDHB10, KRT17P4, ZNF184, DUSP8, SERAC1, BX842568.4, LOC102724560, MUC5AC,
ADAMTS1, IGHVII-33-1, TRIM24, BMF, DAZ3, SAMD11, PCDHB18P, FNBP1L, CRACD, TERF1, LRRC4C, SLC35F1, AC062016.3, DDAH2, RP11-260A9.1, BPY2, BPY2B, BPY2C, PRKX, MGST3, NEU4, MAGEA9B, CBLN4, PRAME, ZNF608,
DOC2GP, GUCY1B1, APC, OR11K1P, CH17-53B9.2, CD24, GRIK2, ZSCAN5B, NLRP5, GABRG1, RP11-803B1.2, PCDHB8, ADAM30, RP11-548K12.8, MCRIP2P1, TBL1Y, ZNF804B, RP11-351I21.6, OR4M2, TPTE2P4, PRSS30P, TAF7, KIAA1143, ZNF80, STT3B
